# BMPR2 human kinase ARCHS4 coexpression

Organism: Homo sapiens
Source: Enrichr library ARCHS4 Kinases Coexp
Set type: genes whose expression correlates most with the named gene across public RNA-seq samples
Resource: http://amp.pharm.mssm.edu/archs4

Genes (299):
NECAB1, TLN2, KALRN, SEPTIN3, ZMAT3, SPIRE1, FMNL2, RPS6KA2, PCDH10, OPCML, MACF1, PSD3, SGIP1, ST8SIA3, RBFOX1, SIPA1L1, LIFR, CDC50A, ARPP19, DOCK9, EXOC6B, DKK3, ANK3, PPP3CB, SCN8A,
FRRS1L, FARP1, PLXNA2, SCN2A, AFF4, PCDHGC5, GRIN2A, SORBS1, PURA, NAPB, TTLL7, AKT3, NSG2, PLCB1, ARHGEF12, SPTAN1, LONRF2, KCTD16, BRAF, RORB, DCLK1, SPTBN1, ARHGEF17, LPP, DMXL1,
ARHGAP32, ZMYND11, MAP1A, FAM168A, CHL1, PPFIBP1, ARHGAP5, LRRC7, CLTC, GRIA2, PPP3R1, AKAP11, ATRN, SNAP25, TM9SF3, RAP2A, GUCY1A2, HIPK2, ATXN1, HECTD1, JCAD, PEG3, ATP2B2, NTN4, CCDC85A,
RALGAPA1, SYT16, APP, LDB2, CDKL5, CAMK2N1, ATRNL1, ZNF704, SCARB2, NPTN, ADAM22, KIF1B, KCNA2, ZHX3, PHF24, HEG1, TMOD2, PEX5L, CHN1, CADM2, FAT3, AFAP1, ZFPM2, SYN2, PREPL,
DLC1, HIVEP2, SYNJ1, ADCY1, DDR2, GNAO1, ANK2, DST, TIMP2, DYNC1H1, MTCL2, MPRIP, LAMC1, NCS1, RAPH1, SYT1, CRIM1, SCN1A, STXBP1, SH3D19, NALCN, CTIF, UBR3, ARHGAP35, WASL,
SACS, IDS, CDH11, MRTFB, CDK14, ANKRD50, VWF, DGKH, TRIM2, PLXNA4, SCN3B, AK5, SPAG9, PNMA2, FAT4, RCAN2, LTBP2, CPEB4, ACVRL1, RAPGEF5, NFIX, RAB6A, APC, MYO5A, TAOK1,
MPDZ, DLG2, RTN4, CTNND1, YWHAG, PPFIA2, PDZD2, TEAD1, LAMA2, EPS15, LAMB1, CNTN1, SYT11, CLIC4, KIF13A, CLVS2, GSK3B, DGKI, SASH1, ARNT2, RAB5B, NTRK3, KCNS2, KIAA1549L, PRKCE,
SPIN1, ENC1, PJA2, PAFAH1B1, KIDINS220, DYNC1LI2, PTPRD, TMTC1, SERINC1, MYO9A, PIK3R1, NCAM1, TJP1, ATP1B1, DOCK4, CAMSAP2, GABRA4, HECW2, CLASP1, DNAJC6, MBNL2, LRP1, GRM5, DIP2C, ZDHHC21,
PALLD, SLC2A13, SETD7, IL6ST, SPOCK1, ZYG11B, CDC42BPB, NFAT5, NEO1, LAMB2, CASK, ERC1, ROCK2, BACE1, HSPA12A, SYNE1, PPP1R13B, SLC1A2, TANC2, THRA, PCLO, CSRNP3, DOCK1, DOCK3, MXRA7,
STXBP5L, BSN, RP3-403A15.5, KCNH1, FRMPD4, WDFY3, ARHGAP20, ADGRL3, DNM3, KCNMA1, SORT1, ITGAV, GABRA1, ATP2A2, MTUS1, NCKAP1, NDFIP1, GRIN2B, AAK1, MAP4, SH3PXD2A, PTPRM, SLC4A10, PPM1L, ASH1L,
MAP2, FUT9, TRIO, SHC3, ARHGAP21, PTPRK, CACNA2D1, PRKACB, KCNA1, LAMA4, SPARCL1, CALM1, ARHGEF9, BPNT2, ZNF365, HSPG2, ATP2B4, C11orf87, GNG12, QKI, NCAM2, SECISBP2L, AJAP1, NMNAT2, KCNC2,
EPB41L3, DLGAP1, SLC8A1, PRKAR1A, MICU3, RASAL2, CDR1, EDIL3, TANC1, PARVA, WT1, CGNL1, ADGRF5, HECTD4, VPS13D, EPAS1, GASK1B, SV2B, BLTP1, ZBTB4, SNAP91, ABI2, SLC24A2, PTPRB
